dodecyl sulfate metabolic process
Escherichia coli K-12, Gene Ontology annotations

The chemical reactions and pathways involving dodecyl sulfate, commonly found as sodium dodecyl sulfate (SDS), a component of a variety of synthetic surfactants.

Identifier: GO:0018909
Synonyms: dodecyl sulfate metabolism; dodecyl sulphate metabolic process; dodecyl sulphate metabolism
Parent terms: is a sulfur compound metabolic process; is a xenobiotic metabolic process; is a oxoacid metabolic process
Aspect: biological process
Evidence codes: IBA biological aspect of ancestor; IEA electronic annotation; IMP mutant phenotype

Genes annotated directly (1):
- yjcS (linear primary-alkylsulfatase): acts upstream of or within, IMP PMID:25066955 | involved in, IEA; IBA
